EphrinA-EPHA pathway
Mus musculus, NCI-Nature Pathway Interaction Database, Enrichment Map gene sets

Note: members projected from human orthologs

Genes (8):
- Epha6 (Eph receptor A6)
- Epha8 (Eph receptor A8)
- Epha4 (Eph receptor A4)
- Epha2 (Eph receptor A2)
- Epha3 (Eph receptor A3)
- Epha7 (Eph receptor A7)
- Efna5 (ephrin A5)
- Epha5 (Eph receptor A5)
